Set: NOTCH2 Activation and Transmission of Signal to the Nucleus
Species: Homo sapiens
Database: Harmonizome dataset Reactome Pathways
Link: http://www.reactome.org/PathwayBrowser/#/R-HSA-2979096
Set type: pathway
Association: protein-pathway associations from curated pathways
Measurement: association by literature curation

Genes (21):
- APH1B (aph-1B gamma-secretase subunit)
- NEURL1 (neuralized E3 ubiquitin protein ligase 1)
- ADAM10 (ADAM metallopeptidase domain 10)
- UBA52 (ubiquitin A-52 residue ribosomal protein fusion product 1)
- JAG1 (jagged canonical Notch ligand 1)
- NOTCH2 (notch receptor 2)
- UBC (ubiquitin C)
- JAG2 (jagged canonical Notch ligand 2)
- MIB1 (MIB E3 ubiquitin protein ligase 1)
- UBB (ubiquitin B)
- DLL1 (delta like canonical Notch ligand 1)
- PSEN2 (presenilin 2)
- PSENEN (presenilin enhancer, gamma-secretase subunit)
- RPS27A (ribosomal protein S27a)
- APH1A (aph-1A gamma-secretase subunit)
- CNTN1 (contactin 1)
- NEURL1B (neuralized E3 ubiquitin protein ligase 1B)
- DLL4 (delta like canonical Notch ligand 4)
- NCSTN (nicastrin)
- MIB2 (MIB E3 ubiquitin protein ligase 2)
- MDK (midkine)
